Organism: Saccharomyces cerevisiae S288C
Source: Gene Ontology annotations
Aspect: biological process
Evidence codes: IMP mutant phenotype

Genes annotated directly (1):
- CBF1 (Cbf1p): involved in, IMP PMID:7601277; IMP PMID:7891681

GO term: positive regulation of sulfate assimilation
Any process that activates or increases the frequency, rate or extent of sulfate assimilation.
Identifier: GO:1900059
Synonyms: activation of sulphate assimilation; positive regulation of sulphate assimilation; up regulation of sulphate assimilation; up-regulation of sulphate assimilation; upregulation of sulphate assimilation
Parent terms: is a positive regulation of metabolic process; is a regulation of sulfate assimilation
Regulates: positively regulates sulfate assimilation
